desmosome disassembly
Homo sapiens, Gene Ontology annotations

The controlled breakdown of a desmosome. A desmosome is a patch-like intercellular junction found in vertebrate tissues, consisting of parallel zones of two cell membranes, separated by an space of 25-35 nm, and having dense fibrillar plaques in the subjacent cytoplasm.

Identifier: GO:0035921
Synonyms: desmosome dissociation
Parent terms: is a desmosome organization; is a cell-cell junction disassembly
Aspect: biological process
Evidence codes: IEA electronic annotation; IMP mutant phenotype

Genes annotated directly (1):
- SNAI2 (snail family transcriptional repressor 2): involved in, IMP PMID:9182671; IEA
